GO term: nuclear chromosome segregation
Species: Dictyostelium discoideum
Database: Gene Ontology annotations
Description: The process in which genetic material, in the form of nuclear chromosomes, is organized into specific structures and then physically separated and apportioned to two or more sets. Nuclear chromosome segregation begins with the condensation of chromosomes, includes chromosome separation, and ends when chromosomes have completed movement to the spindle poles.
Identifier: GO:0098813
Parent terms: is a chromosome segregation
Child terms with annotated genes: sister chromatid segregation (36); meiotic chromosome segregation (4); spindle elongation (4); chromosome movement towards spindle pole (1); metaphase chromosome alignment (8)
Aspect: biological process
Evidence codes: IEA electronic annotation

Genes annotated directly (1):
- DDB_G0290325 (hypothetical protein): involved in, IEA

Further genes annotated to more specific terms (39):
DDB_G0268216, DDB_G0270150, DDB_G0275129, DDB_G0276779, DDB_G0278587, DDB_G0278701, DDB_G0279329, DDB_G0280249, DDB_G0281419, DDB_G0284147, DDB_G0284219, DDB_G0285313, DDB_G0288819, DDB_G0290509, DDB_G0291285, DDB_G0291894, DDB_G0292066, DDB_G0293984, dhcA, gskA, H3a, H3b, H3c, H3v1, H3v2,
hop2, kif10, kif13, kif2, kif4, mad1, msh5, ndc80, smc2, smc4, sun1, top2, top2mt, tubC
